Organism: Homo sapiens
Source: Harmonizome dataset Reactome Pathways 2024
Set type: pathway
Association: protein-pathway associations from curated pathways
Measurement: association by literature curation

Genes (8):
- AKT1 (AKT serine/threonine kinase 1)
- AKT2 (AKT serine/threonine kinase 2)
- AKT3 (AKT serine/threonine kinase 3)
- CBFB (core-binding factor subunit beta)
- ITGA5 (integrin subunit alpha 5)
- ITGBL1 (integrin subunit beta like 1)
- MMP13 (matrix metallopeptidase 13)
- RUNX2 (RUNX family transcription factor 2)

Gene list: RUNX2 regulates genes involved in cell migration
Link: https://reactome.org/PathwayBrowser/#/R-HSA-8941332
